Organism: Danio rerio
Source: ZFIN single-gene phenotypes, by affected structure or process
Aspect: biological process

Genes whose perturbation gives this phenotype (11):
- camk2a (calcium/calmodulin dependent protein kinase II alpha): (disrupted) WT + MO2-camk2a ZDB-PUB-100719-59
- camk2b2 (calcium/calmodulin dependent protein kinase II beta 2): (disrupted) WT + MO2-camk2b2 ZDB-PUB-100719-59
- camk2g1 (calcium/calmodulin dependent protein kinase II gamma 1): (disrupted) WT + MO1-camk2g1 ZDB-PUB-100719-59
- dcaf7 (ddb1 and cul4 associated factor 7): (process quality) WT + MO1-dcaf7 ZDB-PUB-091221-23
- dyrk1b (dual specificity tyrosine phosphorylation regulated kinase 1B): (process quality) WT + MO1-dyrk1b ZDB-PUB-091221-23
- enpp2 (ectonucleotide pyrophosphatase/phosphodiesterase 2): (disrupted) AB + MO5-enpp2 ZDB-PUB-121102-39
- gdf3 (growth differentiation factor 3): (decreased process quality) WT + MO3-gdf3 ZDB-PUB-130710-51
- lpar3 (lysophosphatidic acid receptor 3): (disrupted) AB + MO2-lpar3 ZDB-PUB-121102-39
- setdb2 (SET domain bifurcated histone lysine methyltransferase 2): (disrupted) WT + MO2-setdb2 ZDB-PUB-110128-11; (disrupted) WT + MO1-setdb2 ZDB-PUB-110128-11
- sox2 (SRY-box transcription factor 2): (process quality) WT + MO6-sox2 ZDB-PUB-140410-26
- spaw (southpaw): (process quality) spaw<t30973/t30973> ZDB-PUB-131218-17

Phenotype: determination of left/right asymmetry in diencephalon
The establishment of the diencephalon with respect to the left and right halves.
Identifier: GO:0035462
Parent terms: is a determination of left/right asymmetry in nervous system; part of diencephalon development
